Glycosaminoglycan metabolism
Homo sapiens, Harmonizome dataset Reactome Pathways 2024

Link: https://reactome.org/PathwayBrowser/#/R-HSA-1630316
Set type: pathway
Association: protein-pathway associations from curated pathways
Measurement: association by literature curation

Genes (127):
ABCC5, ACAN, AGRN, ARSB, B3GALT6, B3GAT1, B3GAT2, B3GAT3, B3GNT2, B3GNT3, B3GNT4, B3GNT7, B4GALT1, B4GALT2, B4GALT3, B4GALT4, B4GALT5, B4GALT6, B4GALT7, B4GAT1, BCAN, BGN, CD44, CEMIP, CHP1,
CHPF, CHPF2, CHST1, CHST11, CHST12, CHST13, CHST14, CHST15, CHST2, CHST3, CHST5, CHST6, CHST7, CHST9, CHSY1, CHSY3, CSGALNACT1, CSGALNACT2, CSPG4, CSPG5, DCN, DSE, DSEL, EXT1, EXT2,
FMOD, GALNS, GLB1, GLB1L, GLB1L2, GLB1L3, GLCE, GNS, GPC1, GPC2, GPC3, GPC4, GPC5, GPC6, GUSB, HAS1, HAS2, HAS3, HEXA, HEXB, HGSNAT, HMMR, HPSE, HPSE2, HS2ST1,
HS3ST1, HS3ST2, HS3ST3A1, HS3ST3B1, HS3ST4, HS3ST5, HS3ST6, HS6ST1, HS6ST2, HS6ST3, HSPG2, HYAL1, HYAL2, HYAL3, IDS, IDUA, KERA, LUM, LYVE1, NAGLU, NCAN, NDST1, NDST2, NDST3, NDST4,
OGN, OMD, PAPSS1, PAPSS2, PRELP, SDC1, SDC2, SDC3, SDC4, SGSH, SLC26A1, SLC26A2, SLC35B2, SLC35B3, SLC35D2, SLC9A1, ST3GAL1, ST3GAL2, ST3GAL3, ST3GAL4, ST3GAL6, STAB2, UST, UXS1, VCAN,
XYLT1, XYLT2
